# PEBP1

Organism: Homo sapiens
Source: miEAA, miRTarBase mature

microRNAs (39):
- hsa-miR-4755-3p
- hsa-miR-551b-5p
- hsa-miR-6875-3p
- hsa-miR-181d-5p
- hsa-miR-539-5p
- hsa-miR-142-5p
- hsa-miR-27a-5p
- hsa-miR-4287
- hsa-miR-340-5p
- hsa-miR-660-3p
- hsa-miR-181b-5p
- hsa-miR-665
- hsa-miR-5586-3p
- hsa-miR-155-5p
- hsa-miR-1976
- hsa-miR-4282
- hsa-miR-4469
- hsa-miR-5590-3p
- hsa-miR-1236-5p
- hsa-miR-6768-3p
- hsa-miR-4685-3p
- hsa-miR-3174
- hsa-miR-548an
- hsa-miR-6893-3p
- hsa-miR-224-5p
- hsa-miR-4753-5p
- hsa-miR-4778-3p
- hsa-miR-4484
- hsa-miR-370-3p
- hsa-miR-1470
- hsa-miR-759
- hsa-miR-375-3p
- hsa-miR-103a-2-5p
- hsa-miR-222-3p
- hsa-miR-181a-5p
- hsa-miR-92a-3p
- hsa-miR-4667-3p
- hsa-miR-181c-5p
- hsa-miR-4765
